Regulator (lncRNA or gene): SNHG4 (small nucleolar RNA host gene 4)
Species: Homo sapiens
Database: LncTarD

Positively regulated targets (5):
- KDM3A (lysine demethylase 3A): Non-small cell lung cancer, ceRNA(miR-let-7e), cell viability(+);colony formation(+);cell migration(+);cell invasion(+);cell cycle(+);apoptosis process(-); PMID 33816782
- MET (MET proto-oncogene, receptor tyrosine kinase): Cervical cancer, ceRNA(miR-148a-3p), cell growth(+);cancer progression(+); PMID 31590627; Cervical cancer, ceRNA(miR-148a-3p), cell proliferation(+);apoptosis process(-);tumor growth(+); PMID 31590627
- PTEN (phosphatase and tensin homolog): Acute myeloid leukemia, ceRNA(miR-10a), cell proliferation(+); PMID 32319862
- RUNX2 (RUNX family transcription factor 2): Renal cell carcinoma, ceRNA(miR-204-5p), tumorigenesis(+);cell invasion(+);cell proliferation(+); PMID 33088220
- ZIC5 (Zic family zinc finger 5): Prostate cancer, ceRNA(miR-377), cancer progression(+);cell metastasis(+);cell growth(+); Prostate cancer, ceRNA(miR-377), cancer progression(+);cell migration(+);cell growth(+);cell invasion(+); PMID 31608997

Negatively regulated targets (4):
- METTL3 (methyltransferase 3, N6-adenosine-methyltransferase complex catalytic subunit): Neonatal pneumonia, transcriptional regulation, cancer progression(+); PMID 34450538
- miR-224-3p: Osteosarcoma, sponge, prognosis;cell growth(+);cancer recurrence(+); PMID 30152090
- miR-377-3p: Neuroblastoma, sponge, cell proliferation(+);cell invasion(+);cell migration(+); PMID 32614236
- miR-98-5p: Lung cancer, sponge, cell proliferation(+);cell migration(+);cell invasion(+);epithelial to mesenchymal transition(+); PMID 31220419
